# ligase activity, forming carbon-nitrogen bonds

Organism: Xenopus laevis
Source: Gene Ontology annotations
Aspect: molecular function
Evidence codes: IEA electronic annotation

Catalysis of the joining of two molecules, or two groups within a single molecule, via a carbon-nitrogen bond, with the concomitant hydrolysis of the diphosphate bond in ATP or a similar triphosphate.

Genes annotated directly (1):
- cps1.L (carbamoyl-phosphate synthase 1 L homeolog): enables, IEA

Further genes annotated to more specific terms (39):
- gmps.S (guanine monophosphate synthase S homeolog)
- gatc.L (glutamyl-tRNA(Gln) amidotransferase, subunit C L homeolog)
- glul.S (glutamate-ammonia ligase S homeolog)
- pfas.S (phosphoribosylformylglycinamidine synthase S homeolog)
- ttll1.L (tubulin tyrosine ligase like 1 L homeolog)
- adss2.L (adenylosuccinate synthase 2 L homeolog)
- gmps.L (guanine monophosphate synthase L homeolog)
- adss1.S (adenylosuccinate synthase 1 S homeolog)
- glul.L (glutamate-ammonia ligase L homeolog)
- gclc.L (glutamate-cysteine ligase, catalytic subunit L homeolog)
- paics.L (phosphoribosylaminoimidazole carboxylase and phosphoribosylaminoimidazolesuccinocarboxamide synthase L homeolog)
- mthfd1.L (methylenetetrahydrofolate dehydrogenase (NADP+ dependent) 1, methenyltetrahydrofolate cyclohydrolase, formyltetrahydrofolate synthetase L homeolog)
- carns1.L (carnosine synthase 1 L homeolog)
- ctps1.S (CTP synthase 1 S homeolog)
- gclc.S (glutamate-cysteine ligase, catalytic subunit S homeolog)
- naprt.S (nicotinate phosphoribosyltransferase S homeolog)
- paics.S (phosphoribosylaminoimidazole carboxylase and phosphoribosylaminoimidazolesuccinocarboxamide synthase S homeolog)
- mthfd1l.L (methylenetetrahydrofolate dehydrogenase (NADP+ dependent) 1 like L homeolog)
- glull.L (glutamate-ammonia ligase like 1 L homeolog)
- gss.L (glutathione synthetase L homeolog)
- ass1.L (argininosuccinate synthase 1 L homeolog)
- nadsyn1.L (NAD synthetase 1 L homeolog)
- adss1.L (adenylosuccinate synthase 1 L homeolog)
- asns.L (asparagine synthetase (glutamine-hydrolyzing) L homeolog)
- lgsn.L (lengsin, lens protein with glutamine synthetase domain L homeolog)
- gatb.L (glutamyl-tRNA(Gln) amidotransferase, subunit B L homeolog)
- mthfs.L (5,10-methenyltetrahydrofolate synthetase (5-formyltetrahydrofolate cyclo-ligase) L homeolog)
- ppcs.L (phosphopantothenoylcysteine synthetase L homeolog)
- gart.L (phosphoribosylglycinamide formyltransferase, phosphoribosylglycinamide synthetase, phosphoribosylaminoimidazole synthetase L homeolog)
- ctps1.L (CTP synthase 1 L homeolog)
- qrsl1.L (QRSL1, glutaminyl-tRNA amidotransferase subunit A L homeolog)
- hlcs.L (holocarboxylase synthetase (biotin-(proprionyl-CoA-carboxylase (ATP-hydrolysing)) ligase) L homeolog)
- ttll1.S (tubulin tyrosine ligase like 1 S homeolog)
- cad.L (carbamoyl-phosphate synthetase 2, aspartate transcarbamylase, and dihydroorotase L homeolog)
- dph6.L (diphthamine biosynthesis 6 L homeolog)
- fpgs.S (folylpolyglutamate synthase S homeolog)
- ctps2.L (CTP synthase 2 L homeolog)
- glull.S (glutamate-ammonia ligase like 1 S homeolog)
- ttl.L (tubulin tyrosine ligase L homeolog)

Identifier: GO:0016879
Parent terms: is a ligase activity
Child terms with annotated genes: CTP synthase activity (3); GMP synthase activity (2); adenylosuccinate synthase activity (3); argininosuccinate synthase activity (1); biotin--[biotin carboxyl-carrier protein] ligase activity (1); carbamoyl-phosphate synthase (ammonia) activity (2); formate-tetrahydrofolate ligase activity (2); nicotinate phosphoribosyltransferase activity (1); phosphoribosylamine-glycine ligase activity (1); acid-ammonia (or amide) ligase activity (6); acid-amino acid ligase activity (11); cyclo-ligase activity (2); carbon-nitrogen ligase activity, with glutamine as amido-N-donor (10)
